Organism: Homo sapiens
Source: Probes & Drugs

Targets (5):
- KCNH2 (potassium voltage-gated channel subfamily H member 2): cellular pActivity 4.68
- OXTR (oxytocin receptor): antagonist; biochemical pActivity 5.15
- AVPR1A (arginine vasopressin receptor 1A): antagonist; biochemical pActivity 8.59; cellular pActivity 8.84; drug target
- HTR2B (5-hydroxytryptamine receptor 2B): antagonist; biochemical pActivity 11.57
- AVPR2 (arginine vasopressin receptor 2): antagonist; biochemical pActivity 5.0

Compound: Balovaptan
